Phenotype: T-shaped vegetative cell
Species: Schizosaccharomyces pombe
Database: PomBase single-locus phenotype annotations
Description: A cell morphology phenotype observed in the vegetative growth phase of the life cycle in which a new growth zone forms along the lateral portion of the cell (often in the middle) before septation, such that a single cell grows in the form of the letter T.
Identifier: FYPO:0007379
Synonyms: T-shaped cell during vegetative growth
Parent terms: is a branched vegetative cell; is a viable vegetative cell with abnormal cell shape; is a T-shaped cell
Child terms with annotated genes: T-shaped vegetative cell with normal cell length (18); T-shaped cell during recovery from stationary phase (6); elongated T-shaped vegetative cell (5)

Genes whose perturbation gives this phenotype (5):
- tea1 (cell end marker Tea1): tea1delta-200 (partial_amino_acid_deletion, Not assayed or wild type, microscopy) PMID:14663827; tea1delta (deletion, microscopy) PMID:14663827; tea1delta (deletion, cell growth assay) PMID:15936270
- cdc10 (DNA-binding transcription factor, MBF transcription factor complex subunit Cdc10): cdc10-129 (amino_acid_mutation, Not assayed or wild type, microscopy) PMID:9679144
- sty1 (mitogen-activated protein kinase Sty1): sty1delta (deletion, cell growth assay) PMID:15936270
- pom1 (DYRK family cell polarity protein kinase Pom1): pom1delta (deletion, microscopy) PMID:14663827
- tea4 (tip elongation aberrant protein Tea4): tea4delta (deletion, cell growth assay) PMID:15936270

Further genes annotated to more specific terms (21):
- alp1 (tubulin-specific chaperone cofactor D Alp1)
- alp11 (tubulin-specific chaperone cofactor B)
- alp16 (gamma tubulin complex GCP6 subunit Alp16)
- alp31 (tubulin-specific chaperone cofactor A Alp31)
- ase1 (antiparallel microtubule cross-linking factor Ase1)
- ask1 (DASH complex subunit Ask1)
- atb2 (tubulin alpha 2)
- cbp1 (ARS-binding protein Cbp1)
- cdc18 (MCM loader)
- cdc20 (DNA polymerase epsilon catalytic subunit Cdc20)
- cdc25 (protein tyrosine phosphatase Cdc25)
- mal3 (microtubule-binding protein Mal3)
- mas5 (DNAJ domain-containing protein Mas5)
- mcm4 (MCM DNA helicase complex subunit Mcm4)
- mod5 (Tea1-anchoring protein Mod5)
- mug33 (protein mug33)
- nda3 (beta-1 tubulin)
- rgf1 (RhoGEF family guanine nucleotide exchange factor Rgf1)
- tea2 (kinesin family plus-end directed microtubule motor Tea2)
- tea3 (cell end marker Tea3)
- tip1 (CLIP170 family protein Tip1)
